Gene set: regulation of immune response to tumor cell
Species: Homo sapiens
Database: Harmonizome dataset GO Biological Process Annotations
Description: Any process that modulates the frequency, rate, or extent of an immune response to tumor cell. (Gene Ontology, GO_0002837)
Link: http://amigo.geneontology.org/amigo/term/GO:0002837
Set type: biological process
Association: gene-biological process associations from curated gene annotations
Measurement: association by literature curation

Genes (8):
- CRTAM (cytotoxic and regulatory T cell molecule)
- PVR (PVR cell adhesion molecule)
- IL12B (interleukin 12B)
- HSPD1 (heat shock protein family D (Hsp60) member 1)
- IL12A (interleukin 12A)
- NECTIN2 (nectin cell adhesion molecule 2)
- CD226 (CD226 molecule)
- HRG (histidine rich glycoprotein)
